cone-rod dystrophy 2
Homo sapiens, Rat Genome Database disease ontology annotations

A cone-rod dystrophy that has material basis in heterozygous mutation in the CRX gene on chromosome 19q13.

Identifier: DOID:0111005
Synonyms: CORD2; CRD2; RCRD2; retinal cone-rod dystrophy 2
Parent terms: is a cone-rod dystrophy; is a retinitis pigmentosa
Evidence codes: IAGP association of genotype and phenotype; ISO sequence orthology; ISS sequence or structural similarity

Genes annotated directly (3):
- CRX (cone-rod homeobox): IAGP from ClinVar; IAGP from OMIM; IAGP from ClinVar PMID:10874321; 27 more
- PROM1 (prominin 1): IAGP from ClinVar; IAGP from ClinVar PMID:26153215
- IQCB1 (IQ motif containing B1): ISO from OMIA PMID:15064680
